Organism: Homo sapiens
Source: GenCC gene-disease validity submissions

Genes (1):
- SHOC2 (SHOC2 leucine rich repeat scaffold protein): strong (autosomal dominant, Genomics England PanelApp) PMID:19684605 PMID:22528146; strong (autosomal dominant, Labcorp Genetics (formerly Invitae)) PMID:4441940; strong (autosomal dominant, PanelApp Australia) PMID:19684605 PMID:20882035; definitive (autosomal dominant, G2P) PMID:19684605

Disease: Noonan syndrome-like disorder with loose anagen hair 1
Identifier: MONDO:0054637
